Set: 15326482-Table3a
Species: Homo sapiens
Database: Harmonizome dataset GeneSigDB Published Gene Signatures
Study: PMID:15326482
Link: http://genesigdb.org/genesigdb/signaturedetail.jsp?signatureId=15326482-Table3a
Set type: PubMedID
Association: gene-PubMedID associations by PubMedID of publication reporting gene signature
Measurement: association by data aggregation

Genes (16):
CD9, CDKN2A, CRYZ, DKK1, DUSP6, GSTT1, PAPSS2, PLOD2, PRNP, PTGS2, RGS4, RTN1, SLC16A3, TGFB2, VCAM1, VEGFC
